Organism: Homo sapiens
Source: Harmonizome dataset GDSC Cell Line Gene Expression Profiles
Set type: cell line
Association: gene-cell line associations by differential expression of gene across cell lines
Measurement: gene expression by microarray

High expression (153):
OLAH, KLHL2, ELP3, EIF4A3, ECI1, OSGIN2, ATG12, CARD14, C5AR2, DEFB1, FGL1, CXXC1, AP3S1, ADH5, KIAA0319, RNF103, SLC9A1, SURF1, DDX3X, ATXN2, RRAGA, IGFBP1, CYP2C18, EIF2B4, TDP2,
CYP2C9, YIPF6, ARMC7, ACOT13, CCN3, DDX10, MED18, PDE4D, DNAJC8, CASP9, TBC1D31, NOP10, NQO2, ORMDL2, SFTPD, SMAD2, DCTN2, CPS1, NPR1, ZP4, CYP4F3, CNPY2, OSGIN1, GLA, GTF3C2,
HMOX1, ZDHHC18, PSMB5, SEC61A2, ALDH3A2, CCDC68, CSF2RA, PECR, FPR3, GOLGA1, CALCOCO1, ALAS1, RYR1, LGSN, CLU, UBE2K, NRDC, GATB, CAPN11, AGFG1, MRPL46, GPR37, SNF8, CYP4F11, UGDH,
KRT10, FGA, MST1L, ACADVL, TMEM147, SLC22A5, PDS5A, NXF2, ABHD4, PF4, BLVRB, SLC30A1, H2AC25, CPD, EMC6, CYP24A1, PCGF1, ST6GALNAC4, OPA3, NARS1, PPP4R3B, GULP1, PRKAG1, CTSL, RBM28,
HSD17B3, SLC35E3, MPV17, COQ2, PDLIM5, CYP1B1, OR2J3, SIK1, ABCC1, PTP4A1, INSL4, SMOX, ESYT1, ITSN1, MFAP3L, SLC61A1, USP9X, RHOF, GCNT3, OAZ3, ZNF222, LRP8, PIP4K2C, ALDH3A1, DDIT3,
WWC3, RRAGC, HAL, MPP3, ZBTB35, ADGRG2, LEPROT, RBM19, PLPP1, ALDH9A1, PNMA3, NDUFC1, PAQR6, ERP29, PTP4A2, RNFT2, CASK, DERL1, PAH, CDK9, ENDOG, HYAL1, NKX3-1, CRK, NUDT9,
CDC14B, DPAGT1, TARBP2

Low expression (164):
IPO5, ZMYM5, ZC3H13, MPHOSPH8, PRIM2, F2R, CHRNA10, CRYBB2, PDS5B, PSPC1, NELFCD, CKAP5, COPB1, P2RY4, TOPBP1, LSM14B, STK17B, ZMYM2, SMARCA4, ATRX, EPS8L1, GOSR2, ZNF34, CRYL1, CHD4,
ALK, SLC16A10, YEATS2, PPP2R5D, TSGA10, DMC1, SLC17A2, SNAI2, RBBP9, RASGRF1, TBL1XR1, MYNN, RGS16, RNASEL, NPY2R, ZMYND8, NNT, GAB1, TF, HIPK1, AUTS2, STXBP6, MBD5, CD200, RUNX1T1,
ABCB9, TRO, DCAKD, STON1, ZNF75D, SUPT20H, XPO4, DOC2B, MYCBP2, LIN7C, HSPH1, TBC1D22B, UTS2, REPS1, CCP110, GSTM4, AJAP1, TCFL5, ADAMTSL4, CTR9, ZNF267, TMEM9B, CNTRL, ROR1, TIMM10B,
MPC1, ABT1, ING1, HMGXB4, SSBP2, IL5RA, DNAJC12, TRIM48, PTPRJ, GTF2F2, CTAG2, EDN3, HBB, DCAF4, ELAVL2, INE1, EGR3, GLS, CCNF, XRCC4, PDLIM7, ABCG4, ZNF141, SLC13A1, APAF1,
CKAP2, ZNF107, APOBEC3A, CLDN10, ANKRD10, MCCC1, PIK3C2A, MYOZ3, CDKAL1, GPATCH2, ATF2, SYCP1, KBTBD4, JAK2, GCNT1, RRM1, EEA1, ITGA10, PRSS12, TJP2, CD4, RIT2, RLN1, LRP1B, OR1G1,
CEP63, ADAMTS7, NOCT, PCNA, CNTNAP1, NCDN, PSMD13, LIG4, CLEC4M, KPNA3, DCTN4, USPL1, AKT3, ARFGAP2, ARPP21, KDR, FAR2, IPO7, HAO2, TMEM92, HECW1, MYH8, KLF12, DDX50, CHN2,
OR2S2, UBL4A, FBXO38, AKAP11, TUBGCP3, MRPS31, TPP2, TASP1, PRMT8, CD40, RPS6KA5, BRCA2, PHTF2, MMP24

Gene set: NCI-H1355
